# SEMA3A-Plexin repulsion signaling by inhibiting Integrin adhesion

Organism: Rattus norvegicus
Source: Reactome, Enrichment Map gene sets
Note: members projected from human orthologs

Genes (10):
- Pip5k1c (phosphatidylinositol-4-phosphate 5-kinase type 1 gamma)
- Plxna2 (plexin A2)
- Nrp1 (neuropilin 1)
- Farp2 (FERM, ARH/RhoGEF and pleckstrin domain protein 2)
- Tln1 (talin 1)
- Sema3a (semaphorin 3A)
- Plxna1 (plexin A1)
- Plxna4 (plexin A4)
- Fyn (FYN proto-oncogene, Src family tyrosine kinase)
- Plxna3 (plexin A3)

Identifier: R-RNO-399955.1
